Set: maintenance of postsynaptic specialization structure
Species: Homo sapiens
Database: Harmonizome dataset SynGO Synaptic Gene Annotations
Set type: biological term
Association: gene-biological terms associations from curated gene annotations
Measurement: association by literature curation

Genes (7):
- ADGRL3 (adhesion G protein-coupled receptor L3)
- OPHN1 (oligophrenin 1)
- CADM1 (cell adhesion molecule 1)
- SYNGAP1 (synaptic Ras GTPase activating protein 1)
- ITGB3 (integrin subunit beta 3)
- ITGB1 (integrin subunit beta 1)
- HSPA8 (heat shock protein family A (Hsp70) member 8)
